Organism: Caenorhabditis elegans
Source: WormEnrichr library GO Biological Process AutoRIF
Set type: genes linked to the term through PubMed papers that mention both

Genes (88):
F15E6.3, rme-2, fog-3, kgb-1, cha-1, grh-1, ser-5, cgh-1, pie-1, mev-1, cpb-3, edc-3, puf-8, fbf-1, mec-8, fbf-2, mex-3, her-1, ftt-2, gld-1, alg-1, kin-1, lin-28, cep-1, lig-4,
ncbp-2, ain-1, sdn-1, cpz-1, F46C5.9, ssup-72, unc-60, dlk-1, hrde-1, mog-1, fog-1, tcer-1, alg-2, daf-7, zif-1, hbl-1, let-2, lin-41, rle-1, pal-1, fem-3, mog-4, hip-1, feh-1, mec-2,
fox-1, cdc-42, rde-1, emb-4, daf-4, tra-2, unc-75, fem-1, mul-1, ain-2, ama-1, sup-12, mrpl-36, chn-1, sfa-1, daf-16, cpl-1, glh-1, cids-2, ced-9, gcs-1, mep-1, msp-152, daf-12, daf-2,
mog-5, skn-1, unc-44, ced-3, lin-14, ife-2, dhc-1, gld-4, sydn-1, syd-9, par-5, pfs-2, xpb-1

Gene list: regulation of mRNA processing (GO:0050684)
